# thiosulfate transmembrane transporter activity

Organism: Sus scrofa
Source: Gene Ontology annotations
Aspect: molecular function
Evidence codes: IBA biological aspect of ancestor

Enables the transfer of thiosulfate ions, HS2O3(1-), from one side of a membrane to the other.

Genes annotated directly (1):
- SLC25A10 (solute carrier family 25 member 10): enables, IBA

Identifier: GO:0015117
Synonyms: thiosulphate transporter activity
Parent terms: is a sulfur compound transmembrane transporter activity
